# encephalomalacia

Organism: Rattus norvegicus
Source: Rat Genome Database disease ontology annotations
Evidence codes: ISO sequence orthology

A brain disease that is characterized by cerebral softening located in cerebrum has material basis in injured or dead cells of the central nervous system.

Genes annotated directly (10):
- Baz2b (bromodomain adjacent to zinc finger domain, 2B): ISO from ClinVar
- Col4a1 (collagen type IV alpha 1 chain): ISO from ClinVar PMID:25741868
- Dnmt3a (DNA methyltransferase 3 alpha): ISO from ClinVar PMID:21067377
- Echs1 (enoyl-CoA hydratase, short chain 1): ISO from ClinVar PMID:25741868
- Fcsk (fucose kinase): ISO from ClinVar PMID:25741868
- Gnas (GNAS complex locus): ISO from ClinVar PMID:25741868
- Hcfc1 (host cell factor C1): ISO from ClinVar PMID:24011988
- Pcdh19 (protocadherin 19): ISO from ClinVar PMID:25741868
- Pik3ca (phosphatidylinositol-4,5-bisphosphate 3-kinase, catalytic subunit alpha): ISO from ClinVar
- Syvn1 (synoviolin 1): ISO from ClinVar PMID:25741868

Further genes annotated to more specific terms (51):
Aldh5a1 Pla2g6 Samhd1 Tnf Ebf3 Dpp6 Adgrg1 Asxl3 Slc25a10 Neb Cacna1a Pmm2 Clcn4 Surf1 Ehmt1 Ep300 Pcgf2 Arid1b Pqbp1 Cic Tubb5 Myt1l Ddx3x Rph3a Kdm5c
Kras Mbp Mecp2 Arid1a Kmt2b Rpl10 Zfp292 Med12 Chrna2 Erf Dennd5b Foxg1 Ifih1 Tbck Tbce Dnah11 Cyp2u1 Sgta Mob1a Cit Cul4b Nkx2-5 Zbtb18 Parp1 Mcoln1
Rps6kc1

Identifier: DOID:2034
Synonyms: Cerebromalacia; cerebromalacias; Encephalomalacias; Multicystic Encephalomalacia; multicystic encephalomalacias
Parent terms: is a brain disease
Child terms with annotated genes: periventricular leukomalacia (52)
